Disease: corpus callosum, agenesis of
Species: Homo sapiens
Database: GenCC gene-disease validity submissions
Identifier: MONDO:0009022

Genes (3):
- PAK3 (p21 (RAC1) activated kinase 3): definitive (x-linked, G2P) PMID:9731525 PMID:10946356
- CDK5RAP2 (CDK5 regulatory subunit associated protein 2): limited (autosomal recessive, Ambry Genetics)
- ZEB1 (zinc finger E-box binding homeobox 1): moderate (autosomal dominant, PanelApp Australia) PMID:16252232 PMID:20036349
